abnormal slow-wave sleep pattern
Mus musculus, Mouse Genome Informatics, Mammalian Phenotype annotations of single-gene genotypes

any anonaly in the third, or deep sleep stage of NREM sleep

Identifier: MP:0012290
Synonyms: abnormal deep sleep pattern; abnormal SWS pattern
Parent terms: is a abnormal non-rapid eye movement sleep pattern
Child terms with annotated genes: decreased slow-wave sleep duration (1)

Genes whose perturbation gives this phenotype (2):
- If1 (NDV-induced circulating interferon): If1<l>/If1<l> PMID:8974010
- P2rx7 (purinergic receptor P2X, ligand-gated ion channel, 7): P2rx7<tm1.1(P2RX7)Jde>/P2rx7<tm2.1(P2RX7*)Jde> PMID:29079688

Further genes annotated to more specific terms (1):
Upf3b
